GO Molecular Function Annotations 2015
Organism: Homo sapiens
Source: Harmonizome

## peptidoglycan receptor activity
Combining with a peptidoglycan and transmitting the signal to initiate a change in cell activity. (Gene Ontology, GO_0016019)
Genes: CD14, PGLYRP1, PGLYRP2, PGLYRP3, PGLYRP4

## troponin c binding
Interacting selectively and non-covalently with troponin C, the calcium-binding subunit of the troponin complex. (Gene Ontology, GO_0030172)
Genes: TNNI3, TNNT2, TNNT3

## low-affinity glucose:sodium symporter activity
Catalysis of the transfer of a solute or solutes from one side of a membrane to the other according to the reaction: glucose(out) + Na+(out) = glucose(in) + Na+(in). In low-affinity transport the transporter is able to bind the solute only if it is present at very high concentrations. (Gene Ontology, GO_0005362)
Genes: SLC5A2

## c-8 sterol isomerase activity
Catalysis of the reaction which results in unsaturation at C-7 in the B ring of sterols. (Gene Ontology, GO_0000247)
Genes: EBP, SREBF2

## biotinidase activity
Catalysis of the reaction: biotin amide + H2O = biotin + NH3. (Gene Ontology, GO_0047708)
Genes: BTD

## 7alpha-hydroxycholest-4-en-3-one 12alpha-hydroxylase activity
Catalysis of the reaction: 7alpha-hydroxycholest-4-en-3-one + H(+) + NADPH + O(2) = 7alpha,12alpha-dihydroxycholest-4-en-3-one + H(2)O + NADP(+). (Gene Ontology, GO_0033778)
Genes: CYP8B1

## glucuronyl-galactosyl-proteoglycan 4-alpha-n-acetylglucosaminyltransferase activity
Catalysis of the reaction: UDP-N-acetyl-D-glucosamine + beta-D-glucuronosyl-(1->3)-beta-D-galactosyl-(1->3)-beta-D-galactosyl-(1->4)-beta-D-xylosyl-proteoglycan = UDP + alpha-N-acetyl-D-glucosaminyl-(1->4)-beta-D-glucuronosyl-(1->3)-beta-D-galactosyl-(1->3)-beta-D-galactosyl-(1->4)-beta-D-xylosyl-proteoglycan. (Gene Ontology, GO_0001888)
Genes: EXTL2, EXTL3

## methylmalonyl-coa mutase activity
Catalysis of the reaction: (R)-methylmalonyl-CoA = succinyl-CoA. (Gene Ontology, GO_0004494)
Genes: MMUT

## bile acid:sodium symporter activity
Catalysis of the transfer of a solute or solutes from one side of a membrane to the other according to the reaction: bile acid(out) + Na+(out) = bile acid(in) + Na+(in). (Gene Ontology, GO_0008508)
Genes: SLC10A1, SLC10A2, SLC10A3, SLC10A4, SLC10A5, SLC10A6

## o-palmitoyltransferase activity
Catalysis of the transfer of a palmitoyl group to an oxygen atom on the acceptor molecule. (Gene Ontology, GO_0016416)
Genes: CPT1A, CPT1B, CPT1C, CPT2

## sweet taste receptor activity
Combining with soluble sweet compounds to initiate a change in cell activity. These receptors are responsible for the sense of sweet taste. (Gene Ontology, GO_0033041)
Genes: TAS1R2, TAS1R3

## thyrotropin-releasing hormone activity
The action characteristic of thyrotropin-releasing hormone (TRH), a hormone released by the mammalian hypothalamus into the hypophyseal-portal circulation in response to neural and/or chemical stimuli. Upon receptor binding, TRH increases the secretion of thyroid-stimulating hormone by the anterior pituitary. (Gene Ontology, GO_0008437)
Genes: TRH

## beta-galactoside alpha-2,6-sialyltransferase activity
Catalysis of the reaction: CMP-N-acetylneuraminate + beta-D-galactosyl-(1->4)-acetyl-beta-D-glucosamine = CMP + alpha-N-acetylneuraminyl-(2->6)-beta-D-galactosyl-(1->4)-N-acetyl-beta-D-glucosamine. (Gene Ontology, GO_0003835)
Genes: ST6GAL1, ST6GAL2

## peptidylamidoglycolate lyase activity
Catalysis of the reaction: peptidylamidoglycolate = peptidyl amide + glyoxylate. (Gene Ontology, GO_0004598)
Genes: PAM

## fucosidase activity
Catalysis of the hydrolysis of fucosyl compounds, substances containing a group derived from a cyclic form of fucose or a fucose derivative. (Gene Ontology, GO_0015928)
Genes: FUCA1, FUCA2

## d3 vitamins binding
Interacting selectively and non-covalently with D3 vitamins. (Gene Ontology, GO_1902271)
Genes: GC, VDR

## glucosylceramidase activity
Catalysis of the reaction: D-glucosyl-N-acylsphingosine + H2O = D-glucose + N-acylsphingosine. (Gene Ontology, GO_0004348)
Genes: GBA1, GBA2

## gonadotropin hormone-releasing hormone activity
The action characteristic of gonadotropin hormone-releasing hormone (GnRH), any of a family of decapeptide amide hormones that are released by the hypothalamus in response to neural and/or chemical stimuli. In at least mammals, upon receptor binding, GnRH causes the release of follicle-stimulating hormone (FSH) and luteinizing hormone (LH) by the anterior pituitary. (Gene Ontology, GO_0005183)
Genes: GNRH1

## propionyl-coa carboxylase activity
Catalysis of the reaction: ATP + propanoyl-CoA + HCO3- = ADP + phosphate + (S)-methylmalonyl-CoA. (Gene Ontology, GO_0004658)
Genes: PCCA, PCCB

## heparan sulfate 6-o-sulfotransferase activity
Catalysis of the reaction: 3'-phosphoadenosine 5'-phosphosulfate + heparan sulfate = adenosine 3',5'-bisphosphate + heparan sulfate 6-O-sulfate; results in 6-O-sulfation of glucosamine residues in heparan sulfate. (Gene Ontology, GO_0017095)
Genes: HS6ST1, HS6ST2, HS6ST3

## oxo-acid-lyase activity
Catalysis of the cleavage of a C-C bond by other means than by hydrolysis or oxidation, of a 3-hydroxy acid. (Gene Ontology, GO_0016833)
Genes: HMGCL, HMGCLL1, HOGA1, NPL

## ctp binding
Interacting selectively and non-covalently with CTP, cytidine 5'-triphosphate. (Gene Ontology, GO_0002135)
Genes: HSP90AB1

## interleukin-6 receptor activity
Combining with interleukin-6 and transmitting the signal from one side of the membrane to the other to initiate a change in cell activity. (Gene Ontology, GO_0004915)
Genes: IL6R, IL6ST

## catalase activity
Catalysis of the reaction: 2 hydrogen peroxide = O2 + 2 H2O. (Gene Ontology, GO_0004096)
Genes: CAT, GPX7

## extracellular matrix constituent conferring elasticity
A component of the extracellular matrix that enables the matrix to recoil after transient stretching. (Gene Ontology, GO_0030023)
Genes: COL4A1, EMILIN1, EMILIN2

## glucosamine 6-phosphate n-acetyltransferase activity
Catalysis of the reaction: D-glucosamine 6-phosphate + acetyl-CoA = N-acetyl-D-glucosamine 6-phosphate + CoA + H(+). (Gene Ontology, GO_0004343)
Genes: GNPNAT1

## 3-mercaptopyruvate sulfurtransferase activity
Catalysis of the reaction: 3-mercaptopyruvate + cyanide = pyruvate + thiocyanate. (Gene Ontology, GO_0016784)
Genes: MPST

## glutathione hydrolase activity
Catalysis of the reaction: glutathione + H2O = L-cysteinylglycine + L-glutamate. (Gene Ontology, GO_0036374)
Genes: GGT1, GGT5, GGT6, GGT7

## glycolate oxidase activity
Catalysis of the reaction: glycolate + O2 = glyoxylate + hydrogen peroxide. (Gene Ontology, GO_0008891)
Genes: HAO1

## endothelin receptor activity
Combining with endothelin and transmitting the signal across the membrane by activating an associated G-protein; promotes the exchange of GDP for GTP on the alpha subunit of a heterotrimeric G-protein complex. (Gene Ontology, GO_0004962)
Genes: EDNRA, EDNRB

